D-amino-acid oxidase activity
Gallus gallus, Gene Ontology annotations

Catalysis of the reaction: a D-alpha-amino acid + H2O + O2 = a 2-oxocarboxylate + H2O2 + NH4+.

Identifier: GO:0003884
Parent terms: is a primary methylamine oxidase activity
Aspect: molecular function
Evidence codes: IEA electronic annotation

Genes annotated directly (1):
- DAO (D-amino acid oxidase): enables, IEA
